# type II interferon binding

Organism: Canis lupus familiaris
Source: Gene Ontology annotations
Aspect: molecular function
Evidence codes: IEA electronic annotation

Binding to type II interferon, also known as interferon-gamma.

Genes annotated directly (1):
- KLHL20 (kelch like family member 20): enables, IEA

Identifier: GO:0019964
Synonyms: IFN-gamma binding; IFNG binding
Parent terms: is a interferon binding
